microRNA: hsa-miR-383-5p
Species: Homo sapiens
Database: ENCORI (starBase), predicted sites supported by Argonaute CLIP-seq

Targets (767):
ABHD17B, ABHD17C, ABLIM1, AC004687.2, AC048338.1, AC048338.2, AC068831.6, AC073508.2, AC244197.3, ACADSB, ACER3, ACOX1, ACSL4, ACTG1, ACTR6, ACVR1B, ADA2, ADAM10, ADAR, ADCY3, ADGRE5, ADIPOR2, ADM2, ADPGK, ADRB1,
ADSS2, AEBP2, AFDN, AGFG1, AGO4, AGPAT3, AHR, AHRR, AJUBA, AKAP12, AKAP13, AL139011.2, AL445524.2, ALDH1B1, ALDH1L2, ALG10, ALG10B, ALG9, ANKRD11, ANKRD16, ANKRD28, ANKRD52, ANPEP, ANTXR1, ANXA5,
AP3M1, APP, AREL1, ARF3, ARF6, ARFRP1, ARHGAP32, ARHGDIB, ARHGEF12, ASAP1, ATF1, ATG13, ATG16L1, ATP11B, ATP13A3, ATP1B1, ATP1B2, ATP1B3, ATP2B4, ATP7A, B4GALT1, BACH1, BAHCC1, BCAP29, BCAS3,
BCL2L11, BCL2L2, BEX3, BHLHE40, BLOC1S5-TXNDC5, BLOC1S6, BLTP2, BMP2, BNIP3L, BRD4, BTBD3, C1orf52, C20orf96, C2orf68, C5orf22, CACUL1, CALCRL, CALD1, CAMK2G, CAPZA1, CASP2, CAVIN1, CBFA2T3, CBX5, CCDC92,
CCDC93, CCL22, CCN2, CCN4, CCND1, CCND2, CCNJ, CCNT2, CD44, CD46, CD59, CDC42SE1, CDC42SE2, CDCA8, CDK16, CDK19, CDK2, CDK6, CDR2, CDS2, CDV3, CEMIP, CENPF, CEP85L, CHD2,
CHEK1, CHML, CHRAC1, CHST14, CHURC1, CHURC1-FNTB, CIRBP, CLCN5, CLDN12, CLDN4, CLIC4, CMAS, CMIP, CMPK1, CNIH1, CNOT8, CNPY4, COL12A1, COL15A1, COL18A1, COL5A2, COLGALT1, COPS7A, CORO1C, COX11,
COX19, CPLANE2, CPNE3, CPSF6, CRKL, CRTC3, CRY2, CSNK1D, CTDSP1, CTNNAL1, CTPS2, CTSB, CTSD, CUX1, CXCL12, CYB561, CYFIP2, CYLD, DCAF10, DCAF7, DCAF8, DCK, DCTN4, DDAH1, DDIT4,
DDX21, DDX6, DEPP1, DGKQ, DHTKD1, DHX36, DIABLO, DICER1, DLD, DLG5, DNAAF9, DNAJB1, DNAJC21, DNMBP, DNMT3A, DNPH1, DOCK4, DPYSL5, DR1, DTD2, DTL, DUS4L-BCAP29, DYRK2, E2F7, EBPL,
EDARADD, EDC3, EDF1, EDIL3, EEF2K, EGLN1, EGR2, EIF1, EIF4A2, EIF4G2, EIF5A, EIF5AL1, ELMOD2, ENO2, EPAS1, EPB41, EPB41L5, EPN2, ERP44, EVI5, FADS2, FAM120A, FAM220A, FAM222B, FAM47E-STBD1,
FAM81A, FBXL7, FBXO7, FBXW2, FILIP1, FIZ1, FKBP1A, FKBP9, FLCN, FMC1-LUC7L2, FMR1, FNDC3B, FOS, FOXK2, FOXM1, FOXO1, FRMD6, FRS2, FRYL, FSTL1, FUS, FYTTD1, FZD6, G2E3, GABARAPL1,
GABRA4, GALNT1, GALNT13, GALNT4, GALNT7, GAS1, GAS7, GASK1B, GATA6, GDNF, GEMIN2, GEMIN5, GINS2, GLCCI1, GLS, GNPNAT1, GNS, GOLGA3, GPBP1, GPRASP1, GPX1, GTPBP1, GYS1, H2AZ2, HACD2,
HACD3, HAS3, HDAC7, HEBP1, HECTD1, HERC1, HIC2, HIPK2, HMCES, HMGN1, HNRNPA1, HNRNPA2B1, HNRNPAB, HNRNPH1, HNRNPH2, HNRNPH3, HOXB9, HSPE1-MOB4, HYCC2, ICAM1, IDH3A, IDS, IGF1R, IGF2BP1, IGF2BP2,
IGFBP5, ILF3, IP6K1, IPO5, IPO7, IRF1, IRF4, ISOC1, ITGA10, ITGA3, ITGB8, ITM2C, ITPRIP, JMJD1C, JPT2, KANK1, KANK2, KCNJ10, KCNJ2, KCTD12, KDELR3, KDR, KDSR, KIF18B, KIF1B,
KIF3B, KIF5B, KLF9, KLHL24, KMT5B, KPNA1, KPNA6, KRR1, KSR2, KTI12, L3MBTL2, LANCL1, LCOR, LDHA, LIFR, LIMK1, LIN28B, LIN7C, LMBR1L, LMBRD2, LRATD1, LRRC14, LRRTM3, LSS, LTO1,
LUC7L2, LUZP1, LY6E, LYSMD1, MAN2A1, MANBAL, MAP1B, MAP2, MAP2K3, MAP3K1, MAP7, MAPK1, MAPKAP1, MAPKAPK3, MARK3, MDM2, MDM4, MEAF6, MECP2, MED1, MED13, MED19, MEX3A, MFAP3, MFSD1,
MGA, MICAL3, MIEF1, MIEF2, MKLN1, MLLT11, MLLT3, MLPH, MMD, MMP16, MMRN2, MMS22L, MNT, MOB4, MRPL19, MRPL27, MRPL34, MRTFB, MSL2, MSN, MTDH, MTHFD2, MTPN, MTUS1, MXD1,
MYO18A, MYORG, NAA15, NAA60, NAAA, NCK2, NCKAP1, NECTIN1, NECTIN2, NEK7, NFAT5, NFATC2IP, NFIA, NHERF1, NID2, NISCH, NOLC1, NOTCH2, NPAT, NPEPPS, NRBP1, NRGN, NRIP1, NRP2, NSD3,
NUFIP2, NUP153, NUP50, NUP58, NXF1, NXN, OCIAD1, OGFOD1, OGT, OPA3, ORC2, OSTM1, OTX1, PACSIN2, PALM2AKAP2, PAPOLG, PAQR3, PCGF5, PCM1, PCMTD1, PCNX1, PCNX3, PDCD1LG2, PDCD6-AHRR, PDE4A,
PDE4B, PDXDC1, PEDS1, PEG10, PERP, PFN2, PHACTR4, PHF20, PHLDA1, PIAS1, PIK3R1, PIP4K2B, PIP4K2C, PIP5K1A, PITPNA, PLCB1, PLCL2, PLD1, PLEC, PLEK, PLEKHB1, PLEKHB2, POC1B, POC1B-GALNT4, PODXL,
POFUT1, POGK, POLE3, POLR3G, POM121, PPIA, PPM1B, PPM1L, PPP1CB, PPP1R14C, PPP1R16B, PPP1R3C, PPP1R9A, PPP2R2C, PPP2R2D, PPTC7, PRC1, PRDX3, PREX2, PRKACB, PRKCE, PRKCH, PRMT3, PRP4K, PRPS1,
PRR11, PRRG1, PRSS23, PSAP, PSKH1, PSMG2, PTMS, PTPN1, PTPN9, PTPRE, PTPRF, PURB, QKI, QNG1, RAB18, RAB22A, RAB3B, RAB3D, RAB6B, RAB7A, RABGAP1, RALB, RANGAP1, RAP1GAP2, RAP2A,
RARG, RASSF5, RASSF8, RBFOX2, RBM15B, RBM26, RBM3, RBM39, RBM6, RBM7, RBM8A, RBMS1, RBSN, RC3H1, RCC2, RETREG1, RFC3, RFFL, RGMB, RGS7BP, RHOB, RMND5A, RNF11, RNF14, RNF141,
RNF144B, RNF169, RNPEP, ROGDI, RORC, RP2, RPH3A, RPL31, RPS6KA4, RPS6KC1, RRN3, RSBN1, RSU1, RTF1, RUNX1, S100A13, SAR1A, SARAF, SAT1, SATB1, SATB2, SCARB2, SCD, SCN3B, SCOC,
SDE2, SEC14L1, SEC14L5, SEC61A1, SEC62, SEC63, SELENOI, SEMA3A, SEMA4A, SENP6, SEPTIN2, SESN3, SFN, SGK1, SH2B3, SH3BGRL2, SHE, SIK2, SIX4, SLAMF6, SLC20A2, SLC22A23, SLC25A11, SLC29A4, SLC31A1,
SLC35B4, SLC35D2, SLC35F1, SLC37A3, SLC37A4, SLC41A1, SLC44A1, SLC4A7, SLC67A2, SLC6A17, SLC7A1, SLC7A2, SLC9A5, SMAD2, SMAD5, SMARCA2, SMARCD1, SMARCE1, SMC1A, SNAP29, SNTB1, SOCS3, SOS2, SOX5, SP1,
SPPL2A, SREK1, SREK1IP1, SRRM4, SRSF2, SSTR1, STAT3, STBD1, STC2, STK40, STMN2, STX6, SUDS3, SUPT4H1, SUV39H2, SVIP, SYNCRIP, SYT7, TAB2, TAF9B, TAOK3, TATDN2, TBK1, TCAF1, TCF12,
TCHP, TENT4A, TENT5C, TET3, TFAP2A, TFRC, TGOLN2, THBS1, TIMM8A, TIPRL, TLE3, TLE5, TMED5, TMED9, TMEM123, TMEM138, TMEM18, TMEM230, TMEM245, TMEM248, TMEM268, TMEM33, TMEM41B, TMEM59, TMEM97,
TMTC3, TNKS, TNKS2, TNPO1, TNRC6B, TOMM20, TOP2A, TOR1AIP1, TP53I11, TP53INP2, TPM3, TRAK1, TRAK2, TRAPPC8, TRIM22, TRIM25, TRIM4, TRNP1, TRPS1, TSN, TSPAN12, TUBA1A, TUSC2, TXLNA, TXN2,
TXNDC5, TYW5, UBA52, UBAC1, UBE2G2, UBE2J1, UBE2Z, UBL3, UBR7, UBXN7, UCP2, UGGT1, ULK1, UNC13A, UPF1, USP46, VAMP1, VAMP2, VANGL1, VCPIP1, VEGFA, VMA12, VOPP1, VPS13B, VPS26A,
VPS36, VPS72, WAC, WBP2, WDFY3, WDR26, WDR44, WDR48, WIPF2, WSB1, WWP2, XIAP, XPO7, XRCC5, XRN2, XRRA1, YAP1, YOD1, YTHDF1, YWHAB, ZBED6, ZBTB10, ZC3H11A, ZC3H14, ZC3H18,
ZCCHC3, ZDHHC18, ZDHHC5, ZFHX3, ZIC5, ZKSCAN1, ZMIZ1, ZNF107, ZNF28, ZNF451, ZNF507, ZNF561, ZNF562, ZNF581, ZNF706, ZNF91, ZSCAN25
